microRNA set: MLF2
Species: Homo sapiens
Database: miEAA, NPInter mature

microRNAs (43):
hsa-miR-488-3p, hsa-miR-486-3p, hsa-miR-629-3p, hsa-miR-193b-3p, hsa-miR-1912-3p, hsa-miR-548c-3p, hsa-miR-921, hsa-miR-330-3p, hsa-miR-129-5p, hsa-miR-296-3p, hsa-miR-222-3p, hsa-miR-301b-3p, hsa-miR-342-3p, hsa-miR-4270, hsa-miR-3129-5p, hsa-miR-16-1-3p, hsa-miR-339-5p, hsa-miR-129-2-3p, hsa-miR-7153-5p, hsa-miR-127-5p, hsa-miR-586, hsa-miR-9-5p, hsa-miR-187-3p, hsa-miR-26a-2-3p, hsa-miR-125a-3p,
hsa-miR-125b-1-3p, hsa-miR-33b-3p, hsa-miR-33a-3p, hsa-miR-130b-3p, hsa-miR-382-5p, hsa-miR-326, hsa-miR-551b-3p, hsa-miR-760, hsa-miR-936, hsa-miR-615-3p, hsa-miR-1252-5p, hsa-miR-665, hsa-miR-548m, hsa-miR-4319, hsa-miR-3153, hsa-miR-214-5p, hsa-miR-744-3p, hsa-miR-146b-5p
